Gene list: Gut_mucosa
Species: Homo sapiens
Database: Enrichr library Jensen TISSUES
Set type: genes or proteins expressed in a tissue or cell type
Resource: http://tissues.jensenlab.org/

Genes (14):
ACKR2, CD4, CD40LG, CD79A, CD8A, DEFB124, EEF1AKMT2, FABP2, IL10, ITGB7, MADCAM1, PPIL6, RDH11, TNF
